# cdp-choline pathway

Organism: Homo sapiens
Source: Harmonizome dataset GO Biological Process Annotations 2015
Set type: biological process

The phosphatidylcholine biosynthetic process that begins with the phosphorylation of choline and ends with the combination of CDP-choline with diacylglycerol to form phosphatidylcholine. (Gene Ontology, GO_0006657)

Genes (7):
- CHPT1 (choline phosphotransferase 1)
- PCYT1B (phosphate cytidylyltransferase 1B, choline)
- CHKA (choline kinase alpha)
- CDS1 (CDP-diacylglycerol synthase 1)
- PCYT1A (phosphate cytidylyltransferase 1A, choline)
- CEPT1 (choline/ethanolamine phosphotransferase 1)
- CHKB (choline kinase beta)

Link: http://amigo.geneontology.org/amigo/term/GO:0006657
